# ZNF783 (zinc finger protein 783)

Organism: Homo sapiens
Source: ChEA3 tissue library, endocrine glands
Content: genes co-expressed with the factor in samples of this tissue

Co-expressed genes (300):
TARBP1, ZNF767P, AMY2B, SECISBP2, POGZ, RCBTB2, ANAPC4, RCOR3, TRIM66, DNAH1, REV1, MYO15B, PNPLA7, PAN2, DDX17, SLC25A27, SETD5, SRSF5, RTEL1-TNFRSF6B, SLC35E2B, DMTF1, C2CD5, PABPC1L, TTC14, NPIPB5,
PHYKPL, TMEM234, IFT172, STK36, PLXNB1, AHSA2P, COL4A3, SF3B1, DCAF8, PPP6R2, LENG8, SRRM2, NKTR, CYTH1, NFRKB, ZMAT1, RECQL5, MAU2, PILRB, SFSWAP, UBA7, TTC21A, TSC2, TIA1, KSR1,
NISCH, MCF2L, ZXDC, ZNF76, TYK2, PALD1, PNISR, LUC7L, WASH5P, CCDC57, RELCH, PTPRM, ACCS, TDRD10, CCNL2, NPHP4, MNMIP1, N4BP2L2, FNBP4, GRK2, FES, CIRBP, DBNL, ARGLU1, PLXNA2,
ZNF182, MBD6, STAG3, NPIPA1, TSTD2, RAPGEF3, VPS8, PHF21A, ACAD11, RBM17, DENND4B, TAFAZZIN, FNBP1, RBM39, UVSSA, ENGASE, ERCC5, NADSYN1, MTMR9LP, CACNA1I, ACIN1, SUGP2, SRSF11, ARHGEF17, ARAP1,
RNF144B, LUC7L2, CPSF7, GSTM2, FHIP1B, HERC2P2, MLLT10, HECTD4, RBM33, TSPOAP1, KMT2D, SH3GL1P3, JMJD7-PLA2G4B, ALS2CL, ZNF83, KLHL22, USP47, CMAHP, PIGG, STAT2, GLG1, CALCOCO1, MAN2C1, INPP4A, MAPK8IP3,
OFD1, KLHL3, CEP295, SNRNP70, WDR6, FMNL3, D2HGDH, TUBGCP6, PCGF3, CH17-64J14.4, MBTPS1, ADPGK, PPIL2, KAT8, MTR, RP13-104F24.1, CDK5RAP3, STX7, SGSM2, SUPT20H, ITPR3, RBM6, PHF12, PARP6, AVIL,
SLC24A1, MTHFSD, IFT140, COL4A4, KIAA1217, UBR2, ECHDC2, MARF1, USP20, SNED1, TPCN1, NPIPB3, CTBP1, JADE1, ADAM33, DNAAF9, SLC25A12, CTBP2, ZNF84, PRKRIP1, PPP1R21, PIK3C2B, DOCK3, PPFIBP2, TTC13,
NHLRC3, XAF1, SLC25A36, USP40, RMP64, CELSR2, GGA3, ATG16L2, ARHGAP33, PHF11, FMNL2, NPEPL1, SBF1, KDM1B, CROCC, NSUN5P1, MIB2, ALPK1, ZFP62, DDX5, ALG13, GLCCI1, COL16A1, WDR19, KDM2A,
ESYT3, AKAP8L, RUFY3, CHD4, OSBPL7, FAHD2A, SHANK3, PLA2G6, RGL3, NRBP2, PLEKHH1, MTERF4, LRRC37A2, PYROXD2, LRP5L, RFTN1, TENT2, EML3, SZT2, N4BP2L1, UNK, PDE7A, CDC16, CCDC191, CYP2D6,
MATCAP1, ERMARD, RNPC3, PUM2, PHF2, GPCPD1, PLXNB2, CFLAR, CPSF1, CCDC187, SNX1, STRADA, THRAP3, ZBTB48, TTLL3, MUS81, HEG1, FHIP2B, ANKS6, RP5-966M1.6, RALGAPA2, PLCH2, DRC4, AKAP17A, NPHP3,
MYO5C, PCM1, GS1-124K5.2, ITGA9, SIPA1, PLXND1, VEGFA, USP48, DOCK6, FBXO42, ACBD4, RFX3, ABCA2, HNRNPH1, SPTBN5, NT5C2, EIF4G3, ACP6, TAF1C, TRPC4AP, ASAH1, RP13-104F24.3, PDE1A, HDAC6, RHPN1,
PHLDB1, ADCY4, LDB2, RAB11FIP1P1, PAX8, STK25, NOXA1, ADAMTS10, EXD3, TNS2, MORN1, TBC1D10C, FHOD1, GLUL, B3GAT1, SLC16A8, FAM193B, GOLGA8N, SAT1, CTTN, ASAP2, ZNF740, DPY19L2, RBL2, RP4-800G7.2
